# abnormal rostral-caudal axis patterning

Organism: Mus musculus
Source: Mouse Genome Informatics, Mammalian Phenotype annotations of single-gene genotypes

anomaly in the development or formation of the axis that runs from the head to the tail of the body

Genes whose perturbation gives this phenotype (67):
- Aph1a (aph1 homolog A, gamma secretase subunit): Aph1a<tm1.1Bdes>/Aph1a<tm1.1Bdes> PMID:15665098
- Bmp4 (bone morphogenetic protein 4): Bmp4<tm1Blh>/Bmp4<tm1Blh> PMID:7657163
- Bmpr2 (bone morphogenetic protein receptor type 2): Bmpr2<tm1Kmi>/Bmpr2<tm1Kmi> PMID:10772805
- Bptf (bromodomain PHD finger transcription factor): Bptf<Gt(A012C04)Wrst>/Bptf<Gt(A012C04)Wrst> PMID:18794365; Bptf<Gt(XG023)Byg>/Bptf<Gt(XG023)Byg> PMID:18974875
- Cc2d2a (coiled-coil and C2 domain containing 2A): Cc2d2a<Gt(AA0274)Wtsi>/Cc2d2a<Gt(AA0274)Wtsi> PMID:21725307
- Ccnf (cyclin F): Ccnf<tm1.1Sje>/Ccnf<tm1.1Sje> PMID:14993286
- Chd1 (chromodomain helicase DNA binding protein 1): Chd1<tm1b(KOMP)Rsan>/Chd1<tm1b(KOMP)Rsan> PMID:25480920
- Cripto (cripto, EGF-CFC family member): Cripto<tm1Mms>/Cripto<tm1Mms> PMID:9790191; Cripto<tm1Eda>/Cripto<tm1Eda> PMID:9876177
- Ctnnb1 (catenin beta 1): Ctnnb1<tm1Wbm>/Ctnnb1<tm1Wbm> PMID:10662781; Ctnnb1<tm2Wbm>/Ctnnb1<tm2Wbm> PMID:10662781; Ctnnb1<tm3Wbm>/Ctnnb1<tm3Wbm> PMID:10662781
- Ctnnbip1 (catenin beta interacting protein 1): Ctnnbip1<tm1Taki>/Ctnnbip1<tm1Taki> PMID:15148409
- Ddx6 (DEAD-box helicase 6): Ddx6<em1.2Ysa>/Ddx6<em1.2Ysa> PMID:36197846
- Dpy30 (dpy-30, histone methyltransferase complex regulatory subunit): Dpy30<tm1a(KOMP)Wtsi>/Dpy30<tm1a(KOMP)Wtsi> PMID:25805847
- Epb41l5 (erythrocyte membrane protein band 4.1 like 5): Epb41l5<tm1Sia>/Epb41l5<tm1Sia> PMID:18794329
- Exoc4 (exocyst complex component 4): Exoc4<Gt(SABetageo4)Sor>/Exoc4<Gt(SABetageo4)Sor> PMID:9441674
- Fgf8 (fibroblast growth factor 8): Fgf8<tm1.1Mrt>/Fgf8<tm1.2Mrt> PMID:9462741
- Fgfr1 (fibroblast growth factor receptor 1): Fgfr1<tm1Led>/Fgfr1<tm1Led> PMID:8001823; Fgfr1<tm2Jrt>/Fgfr1<tm2Jrt> PMID:9694798; Fgfr1<tm4Jrt>/Fgfr1<tm4Jrt> PMID:9694798
- Foxa2 (forkhead box A2): Foxa2<tm1Jrt>/Foxa2<tm1Jrt> PMID:8069909; Foxa2<tm1Jrt>/Foxa2<tm1Jrt> PMID:11291865
- Frs2 (fibroblast growth factor receptor substrate 2): Frs2<tm3Scl>/Frs2<tm3Scl> PMID:15870281
- Gata4 (GATA binding protein 4): Gata4<tm1Jml>/Gata4<tm1Jml> PMID:9136932
- Gdf11 (growth differentiation factor 11): Gdf11<tm1Sjl>/Gdf11<tm1Sjl> PMID:10391213
- Gdf3 (growth differentiation factor 3): Gdf3<tm1Mms>/Gdf3<tm1Mms> PMID:16368929
- Gli2 (GLI-Kruppel family member GLI2): Gli2<tm6.1Alj>/Gli2<tm6.1Alj> PMID:16571625; Gli2<tm1Alj>/Gli2<tm6.1Alj> PMID:16571625
- Gt(ROSA)26Sor (gene trap ROSA 26, Philippe Soriano): Gt(ROSA)26Sor<tm3(tetO-EGFP,-RNAi:T)Bgh>/Gt(ROSA)26Sor PMID:22995555
- Hand1 (heart and neural crest derivatives expressed 1): Hand1<tm2.1(Hand1)Abfi>/Hand1<tm2.1(Hand1)Abfi> PMID:20737509
- Hgs (HGF-regulated tyrosine kinase substrate): Hgs<tm1Sor>/Hgs<tm1Sor> PMID:10364163
- Hira (histone cell cycle regulator): Hira<tm1Pjs>/Hira<tm1Pjs> PMID:11884616
- Hoxd (homeobox D cluster): Hoxd<tm12Ddu>/Hoxd<+> PMID:15192229
- Intu (inturned planar cell polarity protein): Intu<tm1.2Aliu>/Intu<tm1.2Aliu> PMID:20067783
- Itga5 (integrin alpha 5 (fibronectin receptor alpha)): Itga5<tm1Hyn>/Itga5<tm1Hyn> PMID:7508365
- Kdm6a (lysine (K)-specific demethylase 6A): Kdm6a<tm1.2Kaig>/Kdm6a<tm1.2Kaig> PMID:22949634
- Kmt2a (lysine (K)-specific methyltransferase 2A): Kmt2a<tm1Clgr>/Kmt2a<+> PMID:16981007
- Lfng (LFNG O-fucosylpeptide 3-beta-N-acetylglucosaminyltransferase): Lfng<tm1Rjo>/Lfng<tm1Rjo> PMID:17360776
- Lhx1 (LIM homeobox protein 1): Lhx1<tm1Bhr>/Lhx1<tm1Bhr> PMID:11291865
- Mapk1 (mitogen-activated protein kinase 1): Mapk1<tm1Melo>/Mapk1<tm1Melo> PMID:14502223
- Mib1 (MIB E3 ubiquitin protein ligase 1): Mib1<tm1Art>/Mib1<tm1Art> PMID:16061358
- Mirc1: Mirc1<tm1.1Aven>/Mirc1<tm1.1Aven> PMID:26029871; Mirc1<tm1.2Tyj>/Mirc1<tm1.2Tyj> PMID:26029871; Mirc1<tm3.1Aven>/Mirc1<tm3.1Aven> PMID:26029871
- Mixl1 (Mix paired-like homeobox): Mixl1<tm1Robb>/Mixl1<tm1Robb> PMID:12117810; Mixl1<tm1.1Robb>/Mixl1<tm1.1Robb> PMID:12117810
- Nodal (nodal growth differentiation factor): Nodal<tm1Mku>/Nodal<tm1.1Mku> PMID:11311163; Nodal<tm1Rob>/Nodal<tm2Rob> PMID:12091315
- Notch1 (notch 1): Notch1<tm1Con>/Notch1<tm1Con> PMID:7789282; Notch1<tm1Rko>/Notch1<tm1Rko> PMID:10879540
- Nsd1 (nuclear receptor-binding SET-domain protein 1): Nsd1<tm1.1Pcn>/Nsd1<tm1.1Pcn> PMID:12805229
- Opa1 (OPA1, mitochondrial dynamin like GTPase): Opa1<lilr3>/Opa1<lilr3> PMID:20652258
- Otx2 (orthodenticle homeobox 2): Otx2<tm2.1Imat>/Otx2<tm2.1Imat> PMID:10985852; Otx2<tm1(Dkk1)Imat>/Otx2<tm1(Dkk1)Imat> PMID:16256739; Otx2<tm1Sla>/Otx2<tm1Sla> PMID:11291865
- Pcgf6 (polycomb group ring finger 6): Pcgf6<tm1.2Hko>/Pcgf6<tm1.2Hko> PMID:28304275
- Pgap6 (post-glycosylphosphatidylinositol attachment to proteins 6): Pgap6<tm1Osb>/Pgap6<tm1Osb> PMID:27881714
- Plpp3 (phospholipid phosphatase 3): Plpp3<tm1Stw>/Plpp3<tm1Stw> PMID:12925589
- Prdm15 (PR domain containing 15): Prdm15<tm1a(EUCOMM)Wtsi>/Prdm15<tm1a(EUCOMM)Wtsi> PMID:31950080
- Prkci (protein kinase C, iota): Prkci<tm1Ltg>/Prkci<tm1Ltg> PMID:23690951; Prkci<tm1.1Rfar>/Prkci<tm1.1Rfar> PMID:23690951
- Pten (phosphatase and tensin homolog): Pten<tm1.2Mwst>/Pten<tm1.2Mwst> PMID:20194734; Pten<tm1.1Gle>/Pten<tm1.1Gle> PMID:20194734; Pten<tm2.1Gle>/Pten<tm2.1Gle> PMID:20194734
- Ptk2 (PTK2 protein tyrosine kinase 2): Ptk2<tm1Imeg>/Ptk2<tm1Imeg> PMID:7478517
- Ptpn11 (protein tyrosine phosphatase, non-receptor type 11): Ptpn11<tm1Paw>/Ptpn11<tm1Paw> PMID:9171349
- Qki (quaking, KH domain containing RNA binding): Qki<qk-kt1>/Qki<qk-kt1> PMID:10328999
- Rasa1 (RAS p21 protein activator 1): Rasa1<tm1Paw>/Rasa1<tm1Paw> PMID:7477259
- Six3 (sine oculis-related homeobox 3): Six3<tm1Gco>/Six3<tm1Gco> PMID:12569128
- Slc2a1 (solute carrier family 2 (facilitated glucose transporter), member 1): Slc2a1<tm1Dcdv>/Slc2a1<tm1Dcdv> PMID:16497725
- Smad1 (SMAD family member 1): Smad1<tm1Sor>/Smad1<tm1Sor> PMID:15198985
- Smad2 (SMAD family member 2): Smad2<tm2Enl>/Smad2<tm2Enl> PMID:9655392; Smad2<tm1Enl>/Smad2<tm1Enl> PMID:9655392; Smad2<tm1Rob>/Smad2<tm1Rob> PMID:9529255; 2 more
- Smad5 (SMAD family member 5): Smad5<tm1Cxd>/Smad5<tm1Cxd> PMID:10079220
- Sox17 (SRY (sex determining region Y)-box 17): Sox17<tm1Ysk>/Sox17<tm1Ysk> PMID:11973269; Sox17<tm1Sjm>/Sox17<tm1Sjm> PMID:17655922
- T (brachyury, T-box transcription factor T): T<Wis>/T<+> PMID:8293872
- Tcf7l1 (transcription factor 7 like 1 (T cell specific, HMG box)): Tcf7l1<tm2Efu>/Tcf7l1<tm2Efu> PMID:14668413
- Tctn1 (tectonic family member 1): Tctn1<Gt(KST296)Byg>/Tctn1<Gt(KST296)Byg> PMID:21725307
- Tctn2 (tectonic family member 2): Tctn2<tm1.1Reit>/Tctn2<tm1.1Reit> PMID:21725307
- Tenm4 (teneurin transmembrane protein 4): Tenm4<l7Rn3-2R>/Tenm4<l7Rn3-2R> PMID:15489520; Tenm4<l7Rn3-1R>/Tenm4<l7Rn3-1R> PMID:15489520
- Wls (wntless WNT ligand secretion mediator): Wls<tm1.2Whsu>/Wls<tm1.2Whsu> PMID:21246653
- Wnt3 (WNT family member 3): Wnt3<tm1Brd>/Wnt3<tm1Brd> PMID:10431240
- Wnt3a (WNT family member 3A): Wnt3a<tm1Amc>/Wnt3a<tm1Amc> PMID:8299937
- Zic3 (zinc finger protein of the cerebellum 3): Zic3<tm1Bca>/Zic3<tm1Bca> PMID:16397896; Zic3<tm1Bca>/Y PMID:16397896

Further genes annotated to more specific terms (64):
Aldh1a2 Txnrd1 Tmem132a Dkk1 Fn1 Cep164 Nog Csk Lmo2 Mpi Ror2 Numb Bmp7 Rdh10 Dll3 Mesp2 Fgfr2 Axin1 Nckap1 Hhex Dad1 Paxip1 Rps6ka6 Ccdc160 Apc
Dact1 Lias Med12 Trim28 Porcn Tmed2 Zfp568 Amn Foxb1 Dnaaf2 Dlg3 Flrt3 Supt20 Strip1 Cyp26a1 Nr6a1 Kmt2b Rad51d Ncstn Furin Cep20 Ldb1 Cnbp Zic2 Rpl10a
Ripply2 Sp8 Poglut1 Rnaseh2b Smad4 Cdx2 Cnot9 Kif3a Vcl Tcf15 Efnb2 Psen1 Dnm1l Dll1

Identifier: MP:0005221
Synonyms: abnormal head-tail axis patterning; abnormal rostro-caudal axis patterning
Parent terms: is a abnormal developmental patterning
Child terms with annotated genes: caudal body truncation (52); abnormal rostral-caudal patterning of the somites (9); rostral-caudal axis duplication (9); rostral body truncation (20); short rostral-caudal axis (17)
